Organism: Rattus norvegicus
Source: Reactome, Enrichment Map gene sets
Note: members projected from human orthologs

Genes (44):
Psmb6l1 Psmb3 Psma5 Dvl1 Psma6 Dact1 Psmd1 Psmd2 Psmb6 Psmc5 Psma2 Psma3 Psmc3 Psmc4 Ubbl1 Klhl12 Psmd8 Hecw1 Psmc6 Psmc2 Psmb4 Psma7 Psmc1 Psmd7 Adrm1
Psmd14 Psmd6 Ubb Psma4 Psma1 Psmd12 Cul3 Rps27a Dvl3 Psmb2 Psmd13 Psmd3 Rbx1 Psmd11 Psmb1 Ubc Psmb5 Psmb7 Dvl2

Pathway: Degradation of DVL
Identifier: R-RNO-4641258.1
